Organism: Homo sapiens
Source: DisGeNET, all sources
Class: Disease or Syndrome

Score 0.1 to 0.3 (18):
ACVRL1 ENG FRG1 GDF2 SMAD4 MT-ATP6 MT-CO1 MT-CO3 MT-CYB MT-ND1 MT-ND2 MT-ND4 MT-ND4L MT-ND5 MT-ND6 NDUFS2 STN1 CTC1

Score below 0.1, mostly text-mined (2):
CRB1, MYP2

Disease: Retinal telangiectasia
UMLS: C0154835
